Organism: Homo sapiens
Source: Harmonizome dataset COSMIC Cell Line Gene Mutation Profiles
Set type: cell line
Association: gene-cell line associations by mutation of gene in cell line
Measurement: gene mutation by data aggregation

Genes (542):
MYO10, SPPL2A, GDNF, CEP83, HERC1, RPS12P22, MGAT4C, KCNC3, AANAT, CTSO, DEFB115, GOLGB1, KLHDC7A, MAF1, INHBC, FLNC, AGTR1, AQP12B, ZBTB5, MUM1, MUC6, LCE1A, DNM1L, JPT1, NPAS4,
FANCE, RGS7, P3H1, ZNF257, GBA2, PDE1B, CDO1, SHB, MAP3K1, OR13F1, DACH2, PDE4D, SFSWAP, IL25, SNX14, SMS, IGDCC3, IPO5, TRPM1, TTC39C, UNC13C, ARHGEF10L, TTC7A, ACRBP, IGLL1,
NCBP2, SRBD1, PHLDB2, DNAJB4, PKHD1L1, MAP3K12, PTPRF, SANBR, BBS10, SLC6A5, MTCL2, CLCN6, CACNA1E, RTKN, CTBS, SEMA6C, ZNF724, PLXNA2, INTS2, ZFP91-CNTF, ASIC3, ZNF436, UNC13D, CDH1, PIK3C2A,
ZNF112, USP54, CTNNA2, FAT2, LRRC37A3, HNRNPA0, ZNF653, SBK2, SCARB2, GABRD, DNAH2, PXYLP1, CCDC62, DDX60L, ENPEP, MYO18B, SAMD9L, DTNA, TMEM87B, MC5R, HCN1, MRPS18B, BBS1, KIF13A, PRUNE2,
CYP4F3, RBP3, PKDREJ, HTT, CARD14, ZNF605, SPHKAP, LRRIQ4, OR6N1, FANCD2, OR6P1, VPS13B, SPAG9, CACNA1C, CCT3, CCT4, H4C12, PHRF1, MAGEB6, CPSF1, ADAM32, TRAPPC2B, POTEM, FGD4, IL36R,
IL17RE, HSF1, BICRA, L3MBTL4, TLE3, LAD1, LDLRAD1, PHKA2, ZNF836, YTHDC2, MICALL1, ZNF256, OVGP1, CRYBA4, SFXN5, DPP6, PCDHB18P, GPANK1, ADORA1, H4C6, CSF3R, BTK, KDM7A, H2AC20, KAT6A,
DIPK1C, EIF4G3, RECQL4, CEP135, PLXNB1, ARID4B, USH2A, LRCH3, MEF2D, ARGFX, MAP6, ANKRD36, ARHGAP17, PRKG2, PIWIL4, TDRKH, NOC4L, HOOK2, IZUMO2, ENTHD1, ZNF507, SYNGAP1, SPTBN2, RAD9A, MCMBP,
PTPRN2, ATP13A3, WFS1, ZFHX4, DNAH17, DYRK4, CAMSAP1, GRIA1, BLM, H2BC12, DCN, LRRC56, OR5M9, IRGC, FHDC1, CFHR5, RYR1, SLC39A5, RERE, FBN2, OR8U1, LPIN1, GDPD5, ARHGEF19, SHROOM3,
COL6A2, SQOR, PRKCE, XRN2, SAMM50, INPP5J, CNTN6, NOG, PLEKHA2, ELAPOR1, PTPRN, MELK, ADAR, ZNF322, STRA8, ZNF136, ARAP3, COBL, RNF169, MYCBP2, AKR1C1, PIK3R4, LAMA5, IL6ST, SEPTIN1,
DCAF1, GPCPD1, COCH, PIM2, SCN1A, CYP2C9, TECRL, WIPI1, MUC12, AXL, ATP8A1, BTN2A2, SELL, CEP192, DDN, AURKB, ALOX5, LARP7, MICB, NTAQ1, CHD6, FGFR4, LOXL3, MUC17, MGAM,
ANO1, VASH2, IFI16, NLRP2, DTNB, AHNAK, SPTBN5, ARHGAP44, PCCB, SLC24A1, TRIM2, SLC6A20, CACNA1A, IQGAP3, HSD3B1, NTRK1, SRRM1, SP140, HNF4A, BTRC, SPAG17, SLC25A25, ZNF174, RWDD4, CMC1,
KIF24, TP53, ZBTB44, MXRA8, R3HDML, SLC61A1, SMARCC2, MYO5B, GAB4, UBE4B, TYROBP, MTPN, NTRK2, SLC25A37, ACTN2, MAPK9, ZNF763, MROH2A, ODAD4, PDGFRL, EXT1, OR3A2, COL5A2, SCAMP3, TNIP2,
OR4N2, SULT1C4, OVCH2, TMEM143, PRPF38B, LTF, PSG1, TARS2, ANKS6, NDUFV3, EIF2S2, SP110, PLCD1, PDZD2, SCN3A, ZG16, DSP, TNXB, KIR3DL3, SSH2, TBL1XR1, PLEKHA8P1, TMEM8B, KRABD3, CLK4,
FBXO10, ARSB, RHPN1, SOX6, VWC2, PLEKHA7, ACSL3, IMPACT, OR2AE1, STK40, CTNNA3, CSMD1, SULT1C3, OR51B5, HEATR5B, HMMR, POU6F1, ASH2L, TRPA1, MAX, BAZ2B, ACY1, KCNA2, POLR1A, FOXD4,
KNG1, XYLT2, TRIM56, NFE2L1, HLA-C, WDR75, ABI2, MC3R, OR51A7, TSHZ2, UHRF1, ZNF3, BRPF1, XBP1, XRN1, PRSS16, CACNG5, LY6G5B, ELP1, ADPGK, SV2A, NIPBL, INPPL1, CPA6, ABCA12,
NUP210, CTAGE4, TPO, RND1, SPEG, FKBP7, STAT6, KIF12, COL5A3, UGT1A10, EYA2, LSS, NEK11, POLG, CORO7, SYT10, MNDA, KLHL10, DDX20, KRI1, TARDBP, RABIF, CCDC110, DYM, ITGA6,
TNS1, NSMAF, GAPVD1, SLC9A9, ITSN2, PTPN23, KIAA1671, MSL3, PRRC2A, POLN, BAZ2A, UAP1L1, SPICE1, BRINP3, GPATCH2, TERF2, USPL1, NSUN5P1, NTNG1, MAP1A, KHDRBS1, REV3L, MDC1, ZFP91, ZNF860,
ATP2B1, UBA7, SRRT, MUC4, MED12, SIN3A, MUC19, ERCC6, ACP5, UNC13A, BOD1L1, CNTN2, CFAP97, POLH, NUP107, PCDH12, PDXDC1, ZYG11A, ZBTB25, PRPF6, OR4C13, ANXA2, BICC1, EIF4E, PPP6R2,
NME5, MAGEC1, CD5, SLC10A5, SLC29A2, RAPGEF2, MTMR12, ZSCAN12, MICAL2, RNF6, KLF15, TDRD12, ASPSCR1, RHOU, DGCR6, PTEN, PARP1, TRAF5, CNBP, CARD6, ANAPC1, KDM6B, TMEM135, COL22A1, RARA,
BCORL1, SUN2, ZNF253, AP1M1, ZNF816, GRXCR2, CCDC140, DOCK7, PAPPA, CFAP70, TMPO, ADCY8, SACK1H, HSPA6, NAIF1, UAP1, FRAS1, WSCD2, RIF1, PPFIA3, CDK5RAP2, BACE2, PXDN, KIAA1586, OR1A2,
CCDC43, CNOT12, AK1, AHRR, CLIC2, PLB1, ANKRD36C, PCDHGA12, SLF1, CD69, PRKCSH, OR4M1, KRT20, ARHGAP45, EXOC3L2, FKRP, SPIRE1, TREM1, ZNF850, TTN, BAHCC1, LCTL, HERC4, KCTD8, OR51F2,
SYNPO, TSSK3, EP300, ALPG, DMXL1, CCDC51, PPP1CA, VGLL4, UMODL1, THSD4, PET100, MROH2B, FGD5, PDCD11, APOLD1, CHL1, GSDMC

Set: CAMA-1
